Gene set: PMC11838239-media-1.pdf-3-KLF10_KLF10
Species: Homo sapiens
Database: Harmonizome dataset Rummagene Transcription Factor Associations 2026
Study: PMC11838239
Set type: transcription factor
Association: gene-transcription factor associations from automated text-mining of biomedical literature
Measurement: association by text-mining

Genes (34):
ARFGAP2, BLCAP, CDC42EP3, CELF2, DDX5, FOXO1, GLG1, KAT6A, KLF11, LAMP1, LGI1, LTBP2, MAN2B2, MT3, MTHFSD, MTSS1, MYOM2, NR2C2, PFKFB2, PIK3R1, PLA1A, POMT1, PTBP1, RBM28, SF1,
SLC7A2, SLC7A6, SYNPO, SYNRG, TNS3, TRIM8, WARS1, XPC, ZNF136
